casp6
Homo sapiens, Harmonizome dataset GeneRIF Biological Term Annotations

caspase 6, apoptosis-related cysteine peptidase. This gene encodes a protein which is a member of the cysteine-aspartic acid protease (caspase) family. Sequential activation of caspases plays a central role in the execution-phase of cell apoptosis. Caspases exist as inactive proenzymes which undergo proteolytic processing at conserved aspartic residues to produce two subunits, large and small, that dimerize to form the active enzyme. This protein is processed by caspases 7, 8 and 10, and is thought to function as a downstream enzyme in the caspase activation cascade. Alternative splicing of this gene results in two transcript variants that encode different isoforms. [provided by RefSeq, Jul 2008] (NCBI Entrez Gene Database, 839)

Set type: biological term
Association: gene-biological term associations from literature-supported statements describing functions of genes
Measurement: association by literature curation

Genes (7):
IRAK3 CASP8 CASP6 ALOX5 VCP CASP2 HSD17B12
